Organism: Homo sapiens
Source: Gene Ontology annotations
Aspect: biological process
Evidence codes: IC inferred by curator; IDA direct assay; IEA electronic annotation; IGI genetic interaction; IMP mutant phenotype; ISS sequence or structural similarity

Genes annotated directly (34):
- ABCA7 (ATP binding cassette subfamily A member 7): involved in, ISS; ISS (has input APP; occurs in hippocampal formation; has input APP; occurs in neuron; has input APP)
- ADAM10 (ADAM metallopeptidase domain 10): involved in, IDA PMID:33731436
- APOE (apolipoprotein E): involved in, IDA (occurs in neuron) PMID:24154541; IDA (causally upstream of positive regulation of presynaptic membrane organization) PMID:24259049
- APP (amyloid beta precursor protein): involved in, IDA PMID:22491325
- BIN1 (bridging integrator 1): involved in, IMP (has output APP; has output APP) PMID:27179792
- CHRNA7 (cholinergic receptor nicotinic alpha 7 subunit): involved in, IGI with APP PMID:20708605
- CLU (clusterin): involved in, IDA PMID:12047389; IDA PMID:17412999
- GDPD5 (glycerophosphodiester phosphodiesterase domain containing 5): involved in, IDA PMID:33731436
- GGA3 (golgi associated, gamma adaptin ear containing, ARF binding protein 3): involved in, IDA PMID:17553422
- HAP1 (huntingtin associated protein 1): involved in, ISS
- IGF1 (insulin like growth factor 1): involved in, IGI with RNAcentral:URS000034B6F5_9606 (occurs in microglial cell) PMID:27277332
- MIR103A1 (microRNA 103a-1): acts upstream of, IDA (has input APP; occurs in neuron) PMID:27343180
- MIR153-1 (microRNA 153-1): involved in, IDA (has output APP; occurs in brain) PMID:22733824
- MIR15A (microRNA 15a): acts upstream of, IDA (has input APP; occurs in neuron) PMID:27343180
- MIR15B (microRNA 15b): acts upstream of, IDA (has output APP; has output APP) PMID:29961672
- MIR16-1 (microRNA 16-1): acts upstream of, IDA (has input APP; occurs in neuron) PMID:27343180
- MIR186 (microRNA 186): acts upstream of, IDA (has output APP; has output APP) PMID:25100943
- MIR24-1 (microRNA 24-1): acts upstream of, IDA (has output APP) PMID:25100943
- MIR298 (microRNA 298): acts upstream of, IDA (occurs in brain; has output APP; occurs in brain; has output APP) PMID:31942037
- MIR29A (microRNA 29a): acts upstream of, IDA PMID:18434550
- MIR29B1 (microRNA 29b-1): acts upstream of, IDA PMID:18434550
- MIR29C (microRNA 29c): acts upstream of, IC (occurs in neuron) PMID:21565331; IDA PMID:25973041
- MIR339 (microRNA 339): acts upstream of, IDA (occurs in future brain; has output APP; occurs in future brain; has output APP) PMID:24352696
- MIR361 (microRNA 361): involved in, IDA (occurs in neuron) PMID:31601077
- MIR455 (microRNA 455): acts upstream of, IDA (has output APP; has output APP) PMID:25100943; IDA (has output APP; has output APP) PMID:31181293
- NTRK2 (neurotrophic receptor tyrosine kinase 2): acts upstream of or within, IGI with APP PMID:26094765
- PIN1 (peptidylprolyl cis/trans isomerase, NIMA-interacting 1): involved in, IMP PMID:25576397; ISS; IEA
- PRNP (prion protein (Kanno blood group)): involved in, ISS; IEA
- ROCK1 (Rho associated coiled-coil containing protein kinase 1): involved in, IMP (has input APP; has output APP) PMID:24305806; IMP (has output APP; part of negative regulation of amyloid precursor protein catabolic process) PMID:27853422
- RTN1 (reticulon 1): involved in, IDA PMID:15286784; IEA
- RTN2 (reticulon 2): involved in, IDA PMID:15286784; IEA
- RTN3 (reticulon 3): involved in, IDA PMID:15286784; IEA
- RTN4 (reticulon 4): involved in, IDA PMID:15286784; IEA
- SORL1 (sortilin related receptor 1): involved in, IDA PMID:16174740; IDA PMID:16407538; IMP PMID:17855360; IMP PMID:21989385; 4 more

GO term: negative regulation of amyloid-beta formation
Any process that stops, prevents or reduces the frequency, rate or extent of amyloid-beta formation.
Identifier: GO:1902430
Synonyms: down regulation of beta-amyloid formation; down-regulation of beta-amyloid formation; downregulation of beta-amyloid formation; negative regulation of beta-amyloid formation
Parent terms: is a regulation of amyloid-beta formation; is a negative regulation of amyloid precursor protein catabolic process
Regulates: negatively regulates amyloid-beta formation
